PMC3102668-pone.0019774.s021.xls-LT5 Vs LT4-down Regulation-Human Gene
Homo sapiens, Enrichr library Rummagene signatures

Study: PMC3102668
Set type: gene sets mined from supplementary tables of open-access papers
Resource: https://rummagene.com/

Labelled down (15):
- AKR1B1 (aldo-keto reductase family 1 member B)
- CA3 (carbonic anhydrase 3)
- COL11A1 (collagen type XI alpha 1 chain)
- CPE (carboxypeptidase E)
- DCN (decorin)
- GUSB (glucuronidase beta)
- LDHB (lactate dehydrogenase B)
- MAGED1 (MAGE family member D1)
- MMP14 (matrix metallopeptidase 14)
- MMP2 (matrix metallopeptidase 2)
- PPA1 (inorganic pyrophosphatase 1)
- RXRG (retinoid X receptor gamma)
- SPRY2 (sprouty RTK signaling antagonist 2)
- STMN1 (stathmin 1)
- THBS3 (thrombospondin 3)
